Organism: Homo sapiens
Source: Enrichr library Rummagene transcription factors
Set type: gene sets mined from supplementary tables of open-access papers
Resource: https://rummagene.com/

Genes (505):
AAMDC, AAMP, AAR2, ABI2, ACOT13, ADAM15, ADNP, ADPRHL1, ADPRS, ADRM1, AGBL5, AHCYL2, AHSA1, AKAP10, AKIRIN1, ALDH3A2, ALG10, ALG10B, ALYREF, ANKRD13D, ANKRD24, ANO6, AP2S1, AP4E1, ARHGAP1,
ARHGEF12, ARHGEF2, ARPC2, ARPC5L, ARV1, ASAP1, ASB1, ASB6, ASF1B, ATG101, ATG16L1, ATP6V1H, B3GALT6, BANP, BICD1, BICD2, BIRC6, BLOC1S5, BOD1, BOD1L1, BOD1L2, BOLA1, BRIX1, BTBD19, BTRC,
BUB1B, BUD31, C8G, CALCOCO1, CALR3, CAPRIN2, CARS1, CCDC150, CCDC163, CCDC174, CCDC90B, CCDC97, CCT3, CD2BP2, CDC40, CDC45, CDK13, CDK5, CEBPD, CEP57, CEP89, CFAP418, CHD7, CHEK2, CHMP4B,
CHMP4BP1, CHPF, CHST2, CIAO1, CIPC, CIZ1, CKS1B, CKS2, CLASRP, CNOT9, CNPPD1, COG8, COPE, COQ8A, CPSF1, CPSF7, CREB3, CRK, CRTC2, CSGALNACT2, CSNK1A1, CUL4A, CYB5D1, CYP4V2, DAP3,
DARS2, DBNL, DCAF6, DDX23, DDX49, DEDD, DEDD2, DGAT1, DLX1, DMTF1, DNAAF19, DNAAF5, DNAJB6, DNLZ, DPM3, DPP8, DPP9, DPY19L4, DR1, DYNLT4, ECH1, EFCAB7, EIF1AD, EIF2AK4, EIF6,
EMC8, EME1, EMG1, ENY2, ERBIN, ERC1, ERF, ERMARD, ESPL1, ETV3, ETV6, EXOC2, EXOC7, EXOSC4, EXT1, FAAP20, FAF2, FAM120B, FAM168A, FAM20B, FAM222A, FAM91A1, FANCC, FBXO36, FBXO46,
FBXO48, FCHSD2, FEM1A, FIBP, FKBP1A, FKBP1C, FOSB, FOXA3, FUBP3, GAPVD1, GARRE1, GFUS, GLUL, GPBP1L1, GPR108, GPS2, GRK4, GSPT1, GTF2I, GTPBP2, HIGD2A, HIGD2B, HIKESHI, HMBOX1, HNRNPF,
HSPD1, HSPE1, IFT20, IGF2R, IMP4, ING4, INTS1, INTS9, INVS, IPO13, IPPK, IQCH, IRF2BP1, ISG20L2, IST1, ISY1, ISY1-RAB43, ITCH, ITGB3BP, JARID2, KBTBD2, KIF3B, KLHDC3, KLHL18, KLHL20,
KLHL42, LAS1L, LCORL, LETM1, LHX4, LIN37, LMNA, LNPEP, LRSAM1, LYSMD1, MAD2L1BP, MAEA, MAN1A2, MAP3K7, MAPK8IP3, MBD5, MBTD1, MCM7, MDH2, MEA1, MED15, MEF2D, MEN1, MEPCE, METTL18,
METTL21A, MEX3A, MLF2, MLLT11, MORN1, MRPL24, MRPL50, MRPS12, MRPS26, MRPS33, MSANTD2, MSH6, MTMR4, MYBL1, N4BP2, NATD1, NCAPD2, NCDN, NCKAP5L, NCLN, NDC1, NDUFS7, NFAT5, NFKB2, NIT1,
NME1, NME1-NME2, NME2, NME2P1, NMT1, NOC3L, NOP14, NOXA1, NSMCE2, NTAN1, NTHL1, NUDT1, NUF2, NUMA1, NUTF2, ODAD3, OXR1, PAK1IP1, PALD1, PANK3, PAQR4, PARK7, PCBP2, PCED1A, PCIF1,
PDAP1, PDE6D, PER2, PEX1, PGAM5, PGS1, PHB1, PHB2, PHF12, PHF23, PLEKHF1, PLOD3, PMPCA, PNKD, POGK, POLG, POU2F1, PPME1, PPP1R12C, PPP1R35, PPP1R9B, PPP2R5B, PRAF2, PRCC, PRDX5,
PRKAG1, PRKCE, PRKDC, PRMT6, PRPF4, PRR11, PRRG2, PSENEN, PSMD8, PSMG3, PSRC1, PTBP3, PTCH1, PTK2, PTPN21, PTRH1, RAB32, RABAC1, RABGEF1, RBM45, RBM48, RER1, RETREG2, RFC2, RIC8B,
RMND1, RPIA, RPL12, RPLP2, RPS11, RPS14, RPS16, RPS19, RUSC2, SAP130, SCNM1, SCYL3, SDE2, SDHAF2, SEC24A, SENP1, SEPTIN10, SERPINI1, SFT2D1, SGK1, SHOC2, SHPK, SKP2, SLAIN2, SLC25A32,
SLC25A40, SLC31A1, SLC44A1, SLC48A1, SLC4A2, SLC75A1, SMCR8, SMG5, SMUG1, SNAP29, SNF8, SNRPA1, SNRPB2, SNRPD1, SNRPE, SNX27, SOWAHC, SPATA33, SPECC1, SPRED3, SRD5A1, SRSF2, ST3GAL2, STAT1, STAU1,
STK25, STK4, STKLD1, STRN, SURF6, SWT1, SYNJ2, TAF3, TBC1D16, TBC1D17, TBX6, TCEANC2, TECPR1, TEX10, TEX22, TFAM, TFEB, THRAP3, TMEM102, TMEM115, TMEM127, TMEM175, TMEM198, TMEM43, TMEM60,
TOP3A, TOR4A, TPGS1, TPRKB, TRAF4, TRAF7, TRAM2, TRAPPC3, TRIB1, TRIM41, TRIO, TRIP12, TRIP13, TRMT112, TRMT13, TRMT1L, TRMT2A, TRPC4AP, TSC2, TSNAX, TSNAXIP1, TSSK6, TTC13, TTC16, TUBB6,
TVP23B, TVP23C, TVP23C-CDRT4, TWF1, TXNDC17, U2SURP, UBA2, UBAC1, UBL7, UBR2, UFD1, UNK, USP32, USP48, USP6, VAPA, VCPIP1, VIPAS39, VMA22, VPS37C, VPS50, WASF1, WASHC4, WASL, WBP2,
WDR26, WDR37, WDR43, WDR53, WNK1, WRNIP1, XPOT, YAP1, YES1, YWHAZ, ZBTB14, ZBTB37, ZCCHC3, ZCCHC4, ZFYVE9, ZNF112, ZNF117, ZNF143, ZNF189, ZNF221, ZNF235, ZNF260, ZNF263, ZNF284, ZNF32,
ZNF384, ZNF408, ZNF444, ZNF45, ZNF490, ZNF524, ZNF569, ZNF585A, ZNF585B, ZNF595, ZNF696, ZNF697, ZNF7, ZNF708, ZNF716, ZNF718, ZNF726, ZNF728, ZNF732, ZNF740, ZNF787, ZNF790, ZNF821, ZNF880, ZNF90,
ZNFX1, ZNRD2, ZSCAN22, ZSWIM8, ZYX

Set: PMC3964217-oncotarget-05-417-s001.xls-Supplemental Table 2-ETS1-bound Promoters ETS1
Study: PMC3964217
